# calcium import into the mitochondrion

Organism: Caenorhabditis elegans
Source: Gene Ontology annotations
Aspect: biological process
Evidence codes: IBA biological aspect of ancestor; IEA electronic annotation; IMP mutant phenotype

A process in which a calcium ion (Ca2+) is transported from the cytosol into the mitochondrial matrix.

Genes annotated directly (4):
- micu-1 (Calcium uptake protein 1 homolog, mitochondrial): involved in, IBA; IEA
- mcu-1 (Calcium uniporter protein, mitochondrial): involved in, IMP PMID:25313960; IBA; IEA
- emre-1 (Essential MCU regulator, mitochondrial): involved in, IEA; IBA
- micu-3 (EF-hand domain-containing protein): involved in, IBA; IEA

Identifier: GO:0036444
Synonyms: calcium ion transmembrane import into mitochondrion; mitochondrial calcium uptake
Parent terms: is a mitochondrial calcium ion transmembrane transport
